Organism: Homo sapiens
Source: Enrichr library ARCHS4 TFs Coexp
Set type: genes whose expression correlates most with the named gene across public RNA-seq samples
Resource: http://amp.pharm.mssm.edu/archs4

Genes (299):
AC004556.1 AC006539.2 AC009961.2 AC090453.1 AC092641.2 AC104634.3 ACBD3 AFG3L2 AHCTF1 AIDA AMD1 ANAPC1 AP5M1 API5 ARF4P1 ARHGAP11A ARHGAP12 ARHGAP19 ARL5A ASXL2 ATF7IP ATP5MC2P4 B4GALT6 BCLAF1 BICRAL
BIRC6 BTF3P10 BTF3P11 BTNL2 BUB1 BUB1B CAPRIN1 CASD1 CBX3 CCDC6 CCNHP1 CD164 CD2AP CD38 CDC25A CDC6 CDKN2AIP CEBPZ CELF1 CERT1 CHD1 CHML CKAP5 CNOT1 CNOT8
CSE1L CTA-85E5.6 CTD-2228K2.2 CTD-2301A4.3 CTD-2545M3.6 DDX18 DDX21 DDX3X DDX42 DDX46 DEK DESI2 DHX15 DHX9 DNAJB14 DPP8 DYRK1A EEIG2 EID1 EIF1AX EIF3A EIF3E EIF4B EML5 ENOPH1
ETF1 FAM111A FAM90A12 FAM90A2P FANCI FBXW11 FEM1B FKBP4P1 FZD7 G3BP1 G3BP2 GMPS GOLPH3 GPBP1L1 GPD2 HAUS6 HDAC8 HEATR1 HMGB3 HMMR HNRNPA3 HNRNPAB HNRNPF HNRNPU HS2ST1
HSPA9 HSPD1 HSPE1 IARS1 ICE1 IGF2BP3 IL18 IPO5 IPO7 IREB2 JADE1 JARID2 JMJD1C KDM1A KHDRBS1 KIF11 KLHL15 KNOP1 KPNA4 KPNB1 L1TD1 LA16C-306E5.1 LAPTM4B LIN28A LMAN1
LMNB1 LPCAT2 LRPPRC LSM14A MAPK6 MBOAT2 MCMBP MED13 METAP2 MIB1 MIOS MMAA MRS2 MSH2 MSH6 MTDH MTF2 N4BP2 NAA30 NAA50 NAP1L1 NAP1L1P3 NAP1L4P3 NBN NDC1
NIFK NMI NOC3L NPIPB1P NPM1 NPM1P13 NSD1 NUCKS1 NUDT21 NUFIP2 NUP153 NUP205 NUP50 NUS1 OLA1 OPA1 OSGIN2 PA2G4 PABPC1 PANK3 PDE7A PDS5A PFN1P8 PHB1P19 PIK3AP1
PIK3C2A POLR2B POLR3G PPEF1 PPIAP33 PPP1CC PPP2R3A PPP4R2 PPP4R3A PRKCI PRKDC PRKRA PRPF40A PSIP1 PTAR1 PTPN11 QSER1 RANBP2 RBAK RBM12 RCC2 RFXAP RIF1 RIPK2 RLIG1
RP11-106J23.1 RP11-214N16.2 RP11-220I1.4 RP11-486M3.3 RP11-536L3.4 RP11-548N1.1 RP11-651P23.2 RP3-342P20.2 RP4-597J3.1 RPE RPL13AP23 RPL22P11 RPRD1A RPS2P52 RPS3AP30 RPS3AP39 RPS3AP41 RPS6P7 RRP1B SASS6 SCAF8 SEH1L SELENOF SEPHS1 SERBP1
SFPQ SIRT1 SLC16A1 SLC16A7 SLC30A6 SLC38A1 SMARCA5 SMARCC1 SMC4 SNRPEP5 SNX13 SOS2 SRPK1 SRSF1 STAG1 STK26 STRN SUZ12 SYNCRIP SYT14 TAF4B TARS1 TASOR2 TFAM THAP12
TMED8 TMEM123 TMEM135 TMPO TNPO1 TOMM20 TOPBP1 TP53BP2 TPR TPT1P5 TRA2B TRAK2 TRIM71 TRPM7 TSR1 TTF2 TVP23BP1 UBA2 UBE2SP1 UBP1 UBQLN1 UBR5 UHMK1 URI1 USO1
USP44 USP7 UTP15 VRTN WAPL WDR33 XPO1 XPOT XRCC5 YBX1 YY2 ZBTB44 ZC3H11A ZCCHC9 ZDHHC20 ZEB2 ZFR ZIK1 ZNF100 ZNF43 ZNF596 ZNF732 ZNF849P ZNF85

Set: RBM27 human tf ARCHS4 coexpression
